# CHLORISONDAMINE

Organism: Homo sapiens
Source: Probes & Drugs

Targets (5):
- CYP2D6 (cytochrome P450 family 2 subfamily D member 6 (gene/pseudogene)): biochemical pActivity 4.8
- KMT2A (lysine methyltransferase 2A): biochemical pActivity 4.4
- CYP2C19 (cytochrome P450 family 2 subfamily C member 19): biochemical pActivity 5.3
- MEN1 (menin 1): biochemical pActivity 4.4
- ALOX15 (arachidonate 15-lipoxygenase): biochemical pActivity 4.8
